GO term: multivesicular body sorting pathway
Species: Nakaseomyces glabratus CBS 138
Database: Gene Ontology annotations
Description: A vesicle-mediated transport process in which transmembrane proteins are ubiquitylated to facilitate their entry into luminal vesicles of multivesicular bodies (MVBs); upon subsequent fusion of MVBs with lysosomes or vacuoles, the cargo proteins are degraded.
Identifier: GO:0071985
Parent terms: is a vesicle-mediated transport
Child terms with annotated genes: endosome transport via multivesicular body sorting pathway (13)
Aspect: biological process
Evidence codes: IEA electronic annotation

Genes annotated directly: acts upstream of or within, IEA (4):
CAGL0C04719g CAGL0L09020g CAGL0L10956g CAGL0M06413g

Further genes annotated to more specific terms (11):
- CAGL0D02420g
- CAGL0D04246g
- CAGL0H05181g
- CAGL0I06402g
- CAGL0J04488g
- CAGL0K00869g
- CAGL0K02761g
- DID4 (ESCRT-III subunit protein DID4)
- SNF7 (ESCRT-III subunit protein SNF7)
- VPS24 (ESCRT-III subunit protein VPS24)
- VPS27 (ESCRT-0 subunit protein VPS27)
